Organism: Homo sapiens
Source: Probes & Drugs

Targets (4):
- PTPN11 (protein tyrosine phosphatase non-receptor type 11): biochemical pActivity 5.3
- RORC (RAR related orphan receptor C): biochemical pActivity 6.35
- L3MBTL1 (L3MBTL histone methyl-lysine binding protein 1): biochemical pActivity 6.15
- AMPC: biochemical pActivity 5.5

Compound: PD226623
